alpha DNA polymerase:primase complex
Rattus norvegicus, Gene Ontology annotations

A complex of four polypeptides, comprising large and small DNA polymerase alpha subunits and two primase subunits, which are capable of catalyzing the synthesis of an RNA primer on the lagging strand of replicating DNA and the subsequent synthesis of a small stretch of DNA. The smaller of the two primase subunits alone can catalyze oligoribonucleotide synthesis.

Identifier: GO:0005658
Synonyms: DNA polymerase alpha:primase complex; heterotetrameric polymerase alpha holoenzyme
Parent terms: is a DNA polymerase complex; is a nuclear DNA-directed RNA polymerase complex; part of nuclear replisome
Aspect: cellular component
Evidence codes: IBA biological aspect of ancestor; IDA direct assay; IEA electronic annotation; ISO sequence orthology; ISS sequence or structural similarity; TAS traceable author statement

Genes annotated directly (6):
- LOC134479640 (DNA primase small subunit): part of, IEA
- Pola1 (DNA polymerase alpha 1, catalytic subunit): part of, IDA PMID:7670930; ISS; IBA; IEA; 1 more
- Pola2 (DNA polymerase alpha 2, accessory subunit): part of, TAS PMID:11536367; ISS; IBA; ISO
- Prim1 (DNA primase subunit 1): part of, IBA; IEA; ISO
- Prim2 (DNA primase subunit 2): part of, ISS; IBA; IEA; ISO
- Twnk (twinkle mtDNA helicase): part of, IEA
